# 5-phosphoribose 1-diphosphate biosynthetic process

Organism: Drosophila melanogaster
Source: Gene Ontology annotations
Aspect: biological process
Evidence codes: IBA biological aspect of ancestor; IEA electronic annotation

The chemical reactions and pathways resulting in the formation of 5-phosphoribose 1-diphosphate, also known as 5-phosphoribosyl-1-pyrophosphate.

Genes annotated directly (2):
- Prps (Phosphoribosyl pyrophosphate synthetase): involved in, IBA; IEA
- CG2246 (uncharacterized protein): involved in, IBA

Identifier: GO:0006015
Synonyms: 5-phosphoribose 1-diphosphate anabolism; 5-phosphoribose 1-diphosphate biosynthesis; 5-phosphoribose 1-diphosphate formation; 5-phosphoribose 1-diphosphate synthesis; 5-phosphoribosyl-1-pyrophosphate biosynthesis; 5-phosphoribosyl-1-pyrophosphate biosynthetic process
Parent terms: is a ribose phosphate biosynthetic process; is a 5-phosphoribose 1-diphosphate metabolic process
